Organism: Homo sapiens
Source: Enrichr library Rummagene signatures
Set type: gene sets mined from supplementary tables of open-access papers
Resource: https://rummagene.com/

Labelled up (636):
ABCA7, ABCC10, ABCC3, ABHD16A, ABHD17A, ABI3, ABTB1, ACAD10, ACAP1, ACBD6, ACCS, ACSF3, ADAM8, ADAMTS10, ADAP2, ADCY7, ADGRE2, ADGRE5, AIF1, AKNA, ALDH3B1, ALOX5, ALOX5AP, AMDHD2, AMPD3,
ANKDD1A, ANKRD13D, ANKS3, AP1G2, AP5B1, AP5Z1, APBA3, APBB1IP, APBB3, APOBR, APOL1, APOL2, APOL3, APOL4, ARAP1, ARHGAP27, ARHGAP30, ARHGAP4, ARHGAP45, ARHGAP9, ARHGDIB, ARHGEF1, ARHGEF18, ARID5A, ARPC1B,
ARPC3, ARPC5, ARRB2, ASCC2, ASIC3, ATG16L2, ATP2A3, ATXN7L2, B2M, BCL2A1, BID, BIN2, BIN3, BORCS8, BRF1, BTBD19, BTG1, C1RL, C3AR1, C5AR1, CALHM2, CALHM6, CAPN10, CARD11, CARD9,
CBFA2T3, CCDC159, CCDC57, CCDC61, CCDC69, CCDC88B, CCM2, CCNL1, CCNL2, CCR1, CCR2, CCR5, CD14, CD1D, CD2, CD274, CD300A, CD300C, CD300E, CD300LF, CD33, CD37, CD3E, CD4, CD5,
CD52, CD53, CD6, CD68, CD72, CD74, CD84, CD86, CDAN1, CDC42SE1, CDK10, CDK11A, CDK11B, CDK3, CEACAM3, CEACAM4, CELF2, CERKL, CFP, CHFR, CHKB, CHST11, CIDEB, CIITA, CLASRP,
CLCF1, CLEC12A, CLEC4A, CLEC4E, CLEC7A, CLN3, CMTM7, CNPY3, CORO1A, CORO7, COTL1, CRIP1, CROCC, CRTC2, CSAD, CSF2RB, CSK, CST7, CTSS, CXCR4, CYB561A3, CYB561D1, CYBA, CYBB, CYBC1,
CYSLTR1, CYTH1, CYTH4, CYTIP, DBNL, DDX39B, DEF6, DEF8, DENND1C, DENND2D, DENND3, DGKQ, DGLUCY, DHX34, DHX58, DNAH1, DOCK2, DOCK6, DOK2, DOK3, DPEP2, EFHD2, EGFL8, EGLN2, ELL,
EMB, EML3, ENGASE, ERCC5, EVI2A, EVI2B, EVL, EZH1, FAM156A, FAM156B, FAM193B, FAM78A, FBXO6, FCER1G, FCGR2A, FCGR2B, FCGR2C, FCGR3A, FCGR3B, FCHO1, FCHSD1, FCMR, FCN1, FCN2, FCSK,
FERMT3, FES, FGD2, FGD3, FGR, FHIP2B, FKBP11, FKBP15, FLI1, FLT3LG, FMNL1, GALNS, GGA1, GGA3, GIMAP6, GLIPR2, GMFG, GMIP, GNAI2, GPBAR1, GPR132, GPSM3, GRK2, GRK6, GSDMD,
GSTK1, GTF2IRD2, GTF2IRD2B, GZMB, GZMH, GZMK, HCK, HCLS1, HCST, HDAC10, HELZ2, HEMK1, HEXD, HIP1R, HK3, HLA-DMA, HLA-DMB, HLA-DQA1, HLA-DQA2, HLA-DQB1, HLA-DQB2, HLA-DRB1, HLA-DRB3, HLA-DRB4, HLA-DRB5,
HSF4, HVCN1, ICAM2, IDUA, IFFO1, IFI30, IFNAR2, IFNGR2, IGSF6, IKBKB, IL10RA, IL10RB, IL12RB1, IL16, IL17RA, IL18BP, IL27RA, IL2RG, IL4R, INPP5D, IRAK3, IRAK4, IRF2, IRF3, IRF9,
ISG20, ITGAL, ITGAM, ITGAX, ITGB2, JADE2, JAK3, KAT2A, KCNAB2, KCNE3, KDM4B, KIAA0040, KLHL6, KLRB1, L3MBTL1, LAIR1, LAIR2, LAPTM5, LAT, LAT2, LCP1, LCP2, LFNG, LGALS9, LGALS9B,
LGALS9C, LILRA1, LILRA2, LILRA3, LILRA4, LILRA5, LILRA6, LILRB1, LILRB2, LILRB5, LIMD2, LIME1, LIN37, LITAF, LMF1, LPAR2, LRCH4, LRRC25, LRRK1, LSP1, LST1, LTB, LTB4R, LTB4R2, LTO1,
LY6G5B, LY96, LYN, LYZ, LZTR1, MAN2B1, MAN2C1, MAP3K11, MAP3K14, MAP3K8, MAU2, MCEMP1, MFNG, MIB2, MICAL1, MICALL2, MILR1, MKNK1, MMP9, MNDA, MOB3A, MOB3C, MPEG1, MPPE1, MR1,
MS4A6A, MS4A6E, MSL1, MTCP1, MX1, MX2, MYD88, MYO15B, MYO1F, MYO1G, MYO9B, N4BP2L1, NAAA, NADK, NADSYN1, NAGK, NBEAL2, NCF1, NCF1B, NCF1C, NCF2, NCF4, NCKAP1L, NDST2, NEIL1,
NFAM1, NINJ2, NKG7, NLRC3, NLRC5, NLRP1, NLRP3, NMI, NOD2, NOXA1, NPL, NRROS, OGFR, ORAI3, OSCAR, OSTF1, P2RX1, P2RX7, P2RY13, PAM16, PARP10, PARVG, PBX2, PCED1B, PGS1,
PHF11, PHF21A, PHYKPL, PIGG, PIK3AP1, PIK3CD, PIK3IP1, PIK3R5, PILRB, PLA2G6, PLBD1, PLCB2, PLEK, PLEKHO1, PLEKHO2, PLSCR3, PNKP, POLM, POU2F2, PPM1M, PPP1R18, PRAM1, PREX1, PRF1, PRKCD,
PRKD2, PRPF40B, PRSS53, PSD4, PSMB10, PSMB8, PSMB9, PSTPIP1, PTAFR, PTGER2, PTGIR, PTK2B, PTPN18, PTPN6, PTPN7, PTPRCAP, PTPRE, PYCARD, PYHIN1, PYROXD2, QPCT, QTGAL, RAB24, RAB27A, RAB37,
RAB43, RAB4B, RABEP2, RABL2A, RABL2B, RAC2, RASA3, RASAL3, RASGRP2, RASGRP4, RASSF2, RASSF3, RCSD1, RELT, RENBP, RGL2, RGS14, RGS19, RHBDF2, RHOG, RIN3, RIPK3, RNASE6, RNASEK, RNASET2,
RNF166, RNF207, RNF31, RPS6KA1, RTP4, S1PR4, SAMHD1, SAMSN1, SAPCD1, SASH3, SBNO2, SCARF1, SCIMP, SEC31B, SECTM1, SELL, SELPLG, SEMA4A, SEMA4D, SFI1, SGSH, SH2D2A, SH2D3C, SH3BGRL3, SH3BP1,
SH3BP2, SH3TC1, SHFL, SHKBP1, SIGIRR, SIGLEC10, SIGLEC11, SIGLEC14, SIGLEC16, SIGLEC5, SIGLEC6, SIPA1, SLC11A1, SLC12A9, SLC15A3, SLC25A45, SLC27A3, SLC37A2, SLC45A4, SLC49A3, SLC8B1, SLC9A8, SMAP2, SNAP23, SNX10,
SNX20, SPATA13, SPI1, SRGN, STAB1, STARD5, STAT2, STAT5B, STAT6, STK10, STRADA, STRADB, STX11, STX16, STXBP2, SULT1A1, SULT1A2, SULT1A3, SULT1A4, SYK, SYTL1, SZT2, TAFAZZIN, TAGAP, TAP1,
TAPBP, TAPBPL, TASL, TBC1D10C, TBC1D22A, TBXAS1, TCF7, TCIRG1, TEP1, TEPSIN, TGFB1, THEMIS2, TIPE2, TLE3, TLR2, TLR4, TMC6, TMC8, TMCO6, TMEM106A, TMEM140, TMEM175, TMEM234, TMEM273, TMEM44,
TMEM71, TMEM91, TNFAIP2, TNFAIP3, TNFRSF14, TNFRSF1B, TNFRSF25, TNFSF12, TNFSF12-TNFSF13, TNFSF13B, TNFSF14, TNFSF8, TNK2, TPCN2, TRADD, TRAF3IP3, TRAPPC14, TRERF1, TREX2, TRIM21, TRIM25, TTLL3, TUBGCP6, TYK2, TYMP,
TYROBP, U2AF1L4, UAP1L1, UBA7, UCN, UNC119, UNC13D, UNC93B1, UPK3BL1, USF1, USP35, USP4, UVSSA, VASP, VMAC, VPS9D1, VSIR, WAS, WBP1, WDFY4, WIPF1, XPO6, YJU2B, YPEL3, ZAP70,
ZBTB48, ZFTRAF1, ZGLP1, ZGPAT, ZNF276, ZNF467, ZNF76, ZNF839, ZRSR2, ZRSR2P1, ZXDC

Gene list: PMC6961210-mmc4.xlsx-Bloodvessel UP-Ensembl Gene ID
Study: PMC6961210
